Organism: Homo sapiens
Source: Enrichr library Enrichr Users Contributed Lists 2020
Set type: gene lists contributed by users
Resource: https://maayanlab.cloud/Enrichr

Genes (147):
FCN1 HIGD2B LRRC25 LILRA3 LILRA1 CD300C RNF166 SERPINA1 ATP6V0C TYROBP NFAM1 NCF1B ARRB2 POU2F2 WBP2 PFN1 NCF1C TYMP S100A6 CTSZ CYBB COTL1 NUAK2 MAP3K3 HIGD2A
ITGB2 FGR ADAP1 HCST UNC119 S100A11 TFEB TICAM2 CFP SPI1 FCN2 SLC37A2 JAZF1 LILRB1 SLC11A1 NCF1 S100A4 PRKACA BEST1 CEBPB IL1RN RNPEPL1 GPSM3 NINJ1 HVCN1
FTL SLC7A7 IFI30 GNAI2 TMEM120A LILRA6 BRI3 SH3BGRL3 EFHD2 ZBTB7B SLC2A6 SGSH FCER1G LAPTM5 OST4 CDKN2D ARHGEF10L SNN AIF1 BLOC1S1 NCF2 RRAS SLC15A3 VASP CTSH
GNB2 RGS19 GIMAP1 LST1 CFL1 CLTB LIMD2 LILRB2 LGALS3 TNFSF12-TNFSF13 SLC43A2 RARA RHOG CDA SECTM1 ZBTB7A SIGLEC14 LILRA4 SIRPG AGTRAP TOM1 NPC2 LILRA5 ATP6V1F CHST15
DEDD2 RNASEK ADAP2 TIMP1 LILRA2 OAZ1 TNFRSF1B FCGRT KCNQ1 HCK CD14 DOK2 ANXA5 CTSD SAT2 GABARAP RAB4B IER5 PILRB TAF10 ZNF385A TNFSF12 RBM47 MPEG1 PSTPIP1
SIRPB1 NADK TMSB10 CYBA ATP6V0D1 CD68 CST3 GRN GNG5 EMP3 LILRB5 PSAP SIGLEC5 IFNGR2 MVP FTH1 GNG5B SMARCD3 ASGR1 RXRA AOAH ZYX

Set: genes deregulated bu nucleous in leukemia
